SCC-25
Homo sapiens, Harmonizome dataset Klijn et al., Nat. Biotechnol., 2015 Cell Line Gene Expression Profiles

Human squamous cell carcinoma cell line; established from the biopsy of a squamous cell carcinoma of the tongue of a 70-year-old man. (BRENDA Tissue and Enzyme Source Ontology, BTO_0003774)

Set type: cell line
Association: gene-cell line associations by differential expression of gene across cell lines
Measurement: gene expression by RNA-seq

High expression (637):
IFFO2, LUZP1, LRRC8C, NACC1, WDR47, F3, RAD23A, ANAPC15, CORO6, KLF7, LINC00174, RNF121, LRTOMT, DPYD, LHB, SOX15, FRRS1, DNTTIP2, PTGS1, JAG1, PTGFRN, USP31, COL17A1, GADD45GIP1, SLC31A2,
LAMTOR1, EVI5, ULBP2, UBQLN1, ALOX12, DUOX1, GBP1, DR1, BICD2, FADD, SLC9A1, ANO1, LAMA3, ARAP1, TRPV1, PKN2, LOC100133315, LOC100129046, ARAP1-AS2, GTF2B, BCAR3, DGKA, CFAP251, IL18BP, PLCH2,
CLTB, CLPB, TRMT1, PSMD2, DUSP7, SLC25A24, N4BP1, PSMB7, RTCA, SH2D2A, CYP27B1, PARD6G, TTLL11, GFOD1, PSMA5, DIPK1A, TRMO, RTTN, GARIN5A, RPAP2, IPPK, SLC71A1, FAM86C1P, PTPRK, PC,
RPS6KA4, TEP1, PML, SLC22A1, COL27A1, ZNF644, MYH16, MXD1, KRR1, LRRC8A, EPPK1, IL20RB, MED27, PCYT1A, GNAI3, IRF9, LAMB3, RELT, VAV2, DIP2B, ABCA1, SLC2A9, MARK3, SFN, E2F7,
SMC5-DT, NECTIN1, DNAH17, ITGA6, SLC5A10, KCTD5, RAB6A, CDK9, DDX60, RASIP1, GANC, IFI27, SACK1G, GPR137, MICAL2, MARK2, PLCB3, CTTN, STX10, CLSTN1, PPFIA1, DAB2IP, ZBTB43, GLMN, ITGA5,
SH3BP1, MAP7D1, C1RL-AS1, TIPARP, SEMA4B, HAS3, FGF11, SLC30A7, FKBP15, NLRP1, TIPARP-AS1, COA4, DBT, ARHGEF4, SLFN5, CKAP4, PLEKHG5, TPBG, CFAP57, CARD10, S100A2, MRPL48, ADAM8, PSMB2, EFNB1,
BAD, TMED5, KCTD11, TSPAN5, ULBP3, PARP12, FAM168A, CEP170B, CORO2A, ENTPD7, DOLK, HAPSTR1, JARID2, C10orf55, OASL, KIZ, SERINC2, YIPF2, SPHK1, LITATS1, TXNDC17, ARTN, CCM2, PTBP3, CSPG4,
RIOK3, LOC100507033, FERMT1, FBLIM1, CTSK, BBX, IGFBP6, FAT2, LTO1, LPXN, MAPKBP1, XXYLT1, PAK6, LOC389831, CD68, ESRRA, CYB561D1, LAMC2, RASAL2-AS1, TMEM167B, LOC100129216, OAS2, PAAF1, NDRG1, PRDX5,
RC3H2, DLK2, TIMM29, STON2, KLF4, ALG14, BRF2, RAG1, FPGS, PSMC1, CAGE1, PI4K2A, TUBA4A, SLC38A5, BMAL1, MAST4, NT5C1B, STARD5, FRMD8, PPP2R2D, RBMXL1, PPP4R4, TRERF1, RPS6KA2, CAB39,
DSE, CGAS, TNFAIP3, FARSA, LRRC8D, DAAM1, HRAS, DEDD2, EXOC6B, FTX, INAVA, CELSR1, ARHGAP21, PLEKHG3, C1QTNF6, PRICKLE3, PANX2, CCNK, TNFRSF25, AFAP1L2, MYH9, GPR153, MIR22, RWDD3, CCDC88B,
ARPC5L, ZNF326, NUAK1, TM4SF19-DYNLT2B, CATSPERZ, MN1, HBEGF, GPR68, UBE2D3, NFKB1, SUSD6, RPLP0P2, MBOAT2, AOPEP, BRMS1, PTPRE, IFIT2, SORL1, SLC7A8, SDCCAG8, STRIP1, CDH3, MIB2, PLAU, MAP2K4,
ZNF440, OLFML2A, TAF13, IFIT3, KREMEN2, BTBD7, FGD6, ENKUR, SOX7, SH3PXD2A, ABCD3, C3orf52, SYT15, IL1RAP, JAG2, DOCK6, DUSP11, PLSCR3, KCTD1, AHNAK2, PDLIM1, DSG2, FHOD3, ZNF462, TBC1D2B,
TOX4, GTF3C4, PLK3, BCL2L2, FUBP3, RBP5, GPR176, PLCXD2, HLA-F, ALG2, SHANK3, CARD6, FAM120A, GCLM, DYNLT4, RXRA, TNC, DENND2C, MYO10, KLHL21, BAG3, OTUB1, TBC1D2, MYO1B, FSCN1,
LOC100506314, ZNF426, MKNK1, PLEK2, ISG15, LIMA1, SASS6, SH2D5, ZNF484, OAS3, LETM2, GNAQ, PEDS1, SNORA17B, GLIPR1, APOBEC3F, TRMT13, JOSD1, SMPD5, CACYBP, SNORA4, PSMB5, FURIN, EHBP1L1, EXT2,
PPP1R13L, JUNB, PPARD, SLC15A3, SOAT1, PRPF4, MFN2, MORC2-AS1, GPATCH3, C1orf74, TM4SF19, TYMP, MAP3K9, TRAF3IP2, SNX29, MYH15, MFAP2, OAF, IFIT1, CRAMP1, PRRC2C, HELZ2, FKTN, DLG1-AS1, CLTRN,
GALNT1, ACTN1, STAT2, NRXN2, RNF19B, PEAR1, INVS, SURF2, CTSV, EDARADD, ENTPD3, CNOT12, ALG1L1P, INPPL1, IQCJ-SCHIP1, CACUL1, DNM2, SOWAHC, HDAC1, SNX15, TUT7, SCHIP1, MORC3, TMEM256-PLSCR3, GAPVD1,
KIF13A, BEND3P3, CLMB, CA5BP1, CENPW, TMEM184B, TEX10, MOB3C, L3MBTL3, MRPL42P5, HLA-F-AS1, ACVR1C, BCR, TRMT112, S100A3, MSANTD3, TMBIM1, CD83, LRIG2, TPRG1L, AMIGO2, GNA15, CAP1, TMED1, MRPL52,
TMTC3, LOC642441, PGAM1, INPP5A, ZC3H12A, FBXO2, ARL4C, DSP, LOC100505620, IRF7, MMP14, BLCAP, HMOX2, MIR22HG, ADCY7, MRPL50, UBE2F, EFHD2, PSMD9, NOP9, MAP3K7CL, TOR1B, UPP1, LOC100131132, CENPP,
TMCC1, BMP1, C1orf116, COL16A1, STPG1, RAPGEF3, NEDD9, CDC7, IER2, TNFSF10, LYPD3, ITGA2, RIN2, TPCN2, SLC20A2, ELP1, ABITRAM, CNKSR1, CCDC152, TGM1, HERC6, COQ4, MTSS1, TJP2, MT-TS2,
ITPRIP, TNS4, PDZD2, ZNF407, MAP3K4, SPOCK1, PKP3, S1PR5, IGSF3, SPATS2, SP110, THSD1, PLXNA1, OSTF1, PPP1R14B, SOCS1, MT-TL2, ATP13A3, CEP164, COL7A1, MICALL1, LOC730081, TMEM40, PAWR, C9orf163,
SDC1, CYSRT1, LOC100129034, HCP5, TRIM8, RAET1G, DDX60L, LDLR, ZNF385A, DPF1, DUSP10, NCF2, RCN3, IPO13, EIF2AK2, HTATSF1P2, FCF1, LAMP3, LIMK2, SLC22A20P, ZNRD2, CAPRIN2, RELA, ZNF114, CARM1,
FEM1B, HECTD1, DHX36, TUBB6, ARHGEF17, REP15, NUMB, ATG14, SMC2, LOC283788, GRK5, PLTP, TRIM5, KCNJ5-AS1, TINF2, SAMD9, IFI6, MKNK1-AS1, REPS2, CDCA4, LOC646999, MAN1B1, CHST3, GPC1, FEZ1,
SHROOM2, MRRF, ARPC2, LSG1, DLG5, CNN3, FANCM, RAD23B, ZHX2, GPSM2, TRIM32, CSRP2, ATXN1, PSMD13, MCC, KLHL25, PERP, FCHSD2, EIF5A2, NUMA1, LOC100506321, CEP128, RBM18, HIVEP1, CCND1,
KDM6A, RIPOR3, NEDD8, CD276, PGBD3, LCK, SP100, SEMA7A, ABL2, CRYBG1, SPIN1, RABGAP1, CTNNAL1, PRNP, LOC100506411, STIP1, IFI27L2, C14orf119, KIAA1217, LTB4R2, RHBDF2, KPNA4, C9orf78, CHD8, PHKA2,
PEF1, PPP4R1, MEAK7, RNF111, PLS3, NECAP2, ADAM19, ASB6, PFKFB4, GPAT2, SERPINE2, B3GNT5, DENND2B, FRMD6, COL5A1, WDR91, MAPKAP1, WDR5, COP1, STAT4, SLC16A1, KCNK6, GLRX3, RAB21, PDGFB,
PXN-AS1, HMGA1P4, NUDT22, HPS6, LOC100130547, PORCN, NUP214, SLK, DRAP1, SKI, FOSB, TRIM78P

Low expression (924):
PRDM15, ZBTB21, TM9SF4, TRAPPC9, HS2ST1, FRG1, RNASEH1-DT, GDF9, C2CD2, SCARNA16, ZMYM3, GET1, RGS9BP, CRELD1, VKORC1L1, GUSB, ZNF565, TMTC4, MKKS, CYB5R5, E2F5, ARHGEF39, PPM1D, MTMR4, ALG8,
MX1, KCNE2, CCZ1, KANSL3, GPD1L, HSD11B1L, TMEM135, CDCP2, CCDC107, CCT6A3P, OGG1, FBXL17, PKN1, GPR62, ZYG11B, INTS4, MPND, CAMK1, CYP2R1, SLC30A9, ZNF738, MIER1, PEX1, SPATC1L, TCEANC2,
ZNF14, PCMTD2, NDUFC2, NDUFC2-KCTD14, PRRT3, UCP3, SYCP3, CASD1, TMEM121B, ACBD6, LCT, LRRIQ3, MAN2A2, QTGAL, FAM86B3P, KLHL10, GCGR, PCOLCE-AS1, TMEM129, DPY19L2P3, ZBED3-AS1, THAP9-AS1, MDH1, IQCN, PANK1,
LONP1, PRKAR2A-AS1, FIG4, KCTD6, ZNF48, SSBP2, CXXC5, SCRN2, TEX19, RBBP4, ACADM, DYNC2I1, CEP350, CLUL1, MCM3AP, GBA2, LOC113230, ETFBKMT, PXYLP1, ANKRD28, SCARNA9, RPSAP9, TTC13, C5orf34, ALKBH7,
CFAP36, E2F1, OSER1-DT, EIF1B-AS1, CCDC30, NDUFAF7, NPRL2, FGD5-AS1, PTENP1, CCDC90B, RMRP, CPT2, MCM3AP-AS1, FAM76B, NCOA1, GALK1, SFMBT1, RSAD1, SEC24B-AS1, ZNF670-ZNF695, MANEAL, SLC2A11, LCORL, MKRN2, NUDT9,
ELAVL1, ZNF708, RPL15, FTCDNL1, PKLR, LCA5L, CRCP, TAMM41, METTL2A, ALKBH2, MACIR, ICA1, USP33, COQ2, ADGRL1, ACBD4, CHPT1, ZNF517, HSD17B7, OSGIN2, E2F6, RFC1, TADA2B, OCIAD1, METTL2B,
LOC285074, HINT2, AXIN2, UPRT, ANKRD13C, LOC729088, LOC727896, PDHB, EIF1B, ZNF83, MRE11, UBXN6, COX18, EZH2, TTLL1, PDE6B, ATP6V0E2, BCKDHB, CPSF4L, PSIP1, RASGRF2, SLBP, ZKSCAN5, RNF157-AS1, CLNS1A,
ZNF695, SCAMP1, LOC401068, COA7, DENND1A, LINC00997, LOC100506124, TTLL3, RNFT2, KATNAL2, XYLB, PIK3R3, IMMP2L, CAPN7, SLC3A1, SELENOF, SMARCD2, NDUFAF3, PMS2P1, SMG7, APRG1, C1orf53, EXOC6, FBXO24, CEBPZOS,
FGD5, SPCS1, ACACB, TAS2R5, MSH4, CFAP221, HAGH, CEP295, DHRS13, BACE2, SCP2, APPBP2, TYW1, LOC728752, MIR548D1, DCK, KIAA0319, TMEM126B, GATD3, CELA2B, APPL1, ALG6, FDFT1, ARV1, ARB2A,
MDM2, CCT6A2P, CNOT6L, EFCAB7, C2CD3, MYG1, THAP12, LAMB2, ATG4C, PDS5A, SLC25A41, REPIN1, NOTUM, TRAPPC10, LOC100653061, ETNK1, ZNF853, ZNF554, ZMYND10, ENOPH1, CEP120, UBXN2B, NECAB3, DPY19L1P1, JADE1,
GPLD1, SPIDR, NOSTRIN, MOSPD3, NGLY1, STAU2, CRBN, ULK3, SPDYE3, NDUFV3, PET100, ZSWIM5, PGCKA1, DRC1, TRMT1L, TM2D1, HCN3, EMSY, GTF3A, COLQ, FAM133B, DCAF7, FLVCR1-DT, ABI2, USP4,
ANKRD31, LOC493754, ATG10, CMC1, DTNBP1, SLC25A40, RIPK4, PTPN7, ZNF555, GLCCI1, SMYD3, SRRM5, LOC728743, LOC100287896, GABARAPL2, SWT1, PAXIP1-DT, ZNF428, CDC34, PTPN18, GAB2, DENND5B, PGM5P2, AMZ2P1, TMCC1-DT,
C2orf92, PMS1, DNAJC6, FAM193A, LSM8, PPIP5K2, PWWP2A, LIN54, PARS2, TUT4, CGGBP1, LOH12CR2, CYP51A1, LOC100506538, PHOSPHO2-KLHL23, ETV2, ZNF672, POLN, PMCH, USP1, ZNF680, ALKBH4, NARS2, PMPCB, LOC407835,
RAB11B-AS1, HMGB2, SNX2, DHRS11, RN7SK, LAG3, HACL1, GCSH, FCHO1, LOC100507564, ACAA2, GPX4, CIMAP2, NDUFA3, GUSBP15, LINC01963, HNRNPA3P1, CWC15, CGREF1, PPM1B, TMEM243, SUZ12P1, TRA2A, MIR4701, NUDT16,
NDUFA2, CEP68, MX2, PDE4B, TADA3, CEP57, SLC25A20, MYSM1, UQCR11, ASB14, SMCO4, GRIN3A, ASPSCR1, SLC16A6, ABHD8, MARCHF2, DISP1, LPIN2, ZCWPW2, BAG1, MICOS13, ZBED3, ZNRF2P2, ZFP14, STIM2,
PPM1H, ACTR3B, PLEKHJ1, ASL, BLOC1S4, PRSS27, ECH1, DHX40, PKD2L2, KLHL23, NLGN3, LOC646762, LOC100506127, LOC100130027, KIN, ENOSF1, KHK, ZBTB14, ZNF473, AHCYL2, MLYCD, ZNF611, SAMD10, FAM86EP, MEIG1,
SMARCC2, SEC11C, PARPBP, ASAH1, CUX1, LOC338667, FBXW8, TIGD4, BTF3L4, POLD3, KTI12, MRPL37, AQP11, RPS3, GRK4, FLVCR1, SMIM7, KIAA0232, NT5M, TMED4, UBXN8, COIL, PREPL, SCAP, NSF,
DENND4C, LINC01530, PHTF2, LOC100506551, FAM185A, SDHAF4, ZNF862, AK3, ZNF792, DNAI4, SLC26A1, GPR108, NELFA, GRHPR, XPC, G3BP2, RMND5B, ZNF524, THUMPD3, MINAR1, SLC30A5, PEX12, LOC100507634, RASGRP4, SRSF8,
LDLRAD1, MCM6, TSEN15, STOX1, ZNF3, INTS8, SMG7-AS1, LIPT2, ACVR2B-AS1, LOC441242, RFX3, FAT1, TAPT1, PUM2, C20orf96, EBLN3P, FGFBP3, PSPN, LOC100131347, TEX264, MATR3, PCOLCE, BKGD, NACA4P, ZBTB18,
NDC1, SMIM20, RPPH1, SNAI3-AS1, THAP9, ZNF85, RNF2, MBLAC2, PAXIP1-AS2, EID2B, METTL6, TMEM68, ZNF880, ARSG, LOC93622, SCAPER, APEH, DELE1, RGS11, ADAM22, GRSF1, ZBTB49, TEC, PAXIP1, ZNF566,
MTMR14, STT3B, DCAF1, TAF1B, CIAO1, NDUFB6, ACVR2B, C17orf58, MLLT1, TOP2B, TYW3, FZD3, USP24, SDAD1, PDAP1, SLC25A23, AGBL5, AGAP3, DCAF10, ZNF160, TMEM120A, FAM184A, ZNF137P, MIER3, RASGRP1,
CAB39L, ASNSD1, XTBD1, STX17-AS1, SETMAR, SSBP4, SLC35A1, AP4M1, UCP2, ELP6, LAMTOR4, PRORSD1P, RYBP, SGK2, MTHFD2L, RALGAPA2, GAL3ST3, DBI, PACRGL, DECR1, CEP83-DT, CLPP, DBF4, RIBC1, JAGN1,
EFCAB12, ZNF493, IFT25, MMAB, MIR943, BRSK1, ITGB3BP, ATP6AP1L, ZNF77, CENPC, CDK5, PCF11, ZZZ3, CCNG1, GNE, PRMT2, FAM50A, OMA1, ICA1L, GKAP1, RPGRIP1, CBLL1, IMMT, PXMP4, UCKL1,
PARD6A, SLC46A3, RHOA, NAPSA, ORAI2, ABRAXAS1, RAD17, PDE12, LOC389765, IGIP, OCEL1, FNDC8, CC2D1B, ABCA3, PECR, SVIP, CTU2, ABCA11P, RNF169, UBE2E1, GGACT, MEIOC, HEXIM2, ZNF638-IT1, ZCCHC4,
GEMIN6, IDH1-AS1, PIGK, CFAP53, CPSF4, MRPS25, CPSF3, CLINT1, TLE5, MGARP, MYADML2, ZNF610, TECPR1, SAXO6, AURKC, IARS2, ACADSB, CZIB, RUFY3, PEX2, RANBP3, DNAH6, JTB, DIP2A, MCCD1,
USP19, MED17, UNK, WDR19, BABAM2, ZNF609, ARIH2, FAM228B, STK36, EIF2B4, EEF2, SSX2IP, RFC2, SH2B2, DALRD3, CEBPZ, DHX9, OXLD1, CENPBD2P, YBEY, ASTN2, GNA13, KLB, SFT2D3, DNASE1L2,
EIF2AK1, SCMH1, SPATA2L, CUTA, LOC100506325, RFX7, PIGF, TMEM150A, PLS1, ORC2, LOC100507002, MIF4GD, RTN3, FAM13B, NRDC, WDPCP, ZNF721, NR3C2, ZNF197, ARPC5, HNRNPA3, FKBP7, CYP20A1, SLC4A5, ARPC4-TTLL3,
SEPTIN1, LARP1B, CUL1, PARD3B, NDUFA5, LINC01140, COX20, SIMC1, HESX1, MTMR7, CREBZF, LOC100506679, LOC100507373, SRSF11, GSR, ZNF420, RPUSD3, PRCP, AGBL3, SFI1, IDUA, TRIM54, MIR548AA1, SMARCAD1, RAB6B,
TERF1, SAMD13, AVL9, PPM1E, FBXO16, COX11, ZNF444, SPCS2P4, COQ8B, CNNM3, LDB3, MIR1244-2, ARHGEF9, C3orf49, C19orf73, TOR1AIP2, TFPT, MLEC, OXSM, GDI2, CNOT10, RAB11B, LMO7, CBR4, SLC39A3,
PTCD3, KIAA1143, TYMS, MIR573, SYTL2, TMEM94, ZNF404, DICER1-AS1, FAM20A, COLGALT2, PRPF38A, NAT14, DHX30, NCKIPSD, FAM53A, UTP3, ANGEL2, SLC35A4, NAPEPLD, ZNF414, NHP2, ZNF446, DHCR24, CALM2, XRRA1,
TTC33, PPOX, PRR19, UBE2D4, COG1, PLXDC1, SMA4, LPIN1, ZSCAN21, TAF6, MGAT4A, PRR4, RRAGD, MED16, TOB1-AS1, MGAT4B, MSL1, EPB41L4A, TCAIM, SLC25A1, PIK3C2B, ZNRF2P1, TMEM126A, HCST, MORF4L2-AS1,
PPM1G, CD72, NACA2, CITED1, RNF157, SLC4A2, COA1, LOC100505716, LRRC46, SEC22C, PRX, PPME1, GTF2H2C_2, RANBP17, TMEM64, ATP7B, RFNG, PPCDC, TMEM59, ZNF273, TEN1, COPS4, ABHD14A, SNORD15B, CHMP2A,
LMBR1, DCAF4L1, ABHD10, NEK4, TM7SF2, HINT1, CYP2U1, PEAK1, LRRC37BP1, MCM3, GDPD1, NUDT2, SUSD5, NAIP, SCRN3, RPS27, LOC100506990, GTF2H2, DPH6, LIMD1-AS1, LOC100128416, PIGO, NDUFA7, AIFM1, PHF10,
GUF1, UBA3, RAVER2, SYNC, SEPTIN11, RAD51L3-RFFL, FOCAD, CDK19, SPAST, LRRC45, TUSC2, PIGM, RHOQ, MAP2K6, LRRC75A, CCNI2, DPY19L3, OAZ1, POLR2E, ZNF230, KLRG1, CSPP1, TOPORS, HSDL1, CHCHD3,
CCDC112, APOBEC2, HAUS6, MCUB, CAAP1, TAPT1-AS1, WAS, UBE2R2, CTBP1, C16orf95, LOC643770, CCDC47, GATAD1, HNRNPLL, DNALI1, CFAP410, ZNF2, TMEM8B, TASOR, FKBP5, MBTD1, SAP30, HES6, RPL36, FAM47E, FAM47E-STB,
ZNF138, MPDU1, SPIRE2, SLC27A5, ZNF252P-AS1, WDSUB1, MXD3, LRRC23, LUC7L2, GSTK1, ESAM, AGPAT3, PAQR8, FMC1, BORCS7, CFAP418, ISOC1, CYB561D2, PCGF3, PAFAH1B3, ACMSD, FPGT-TNNI3K, HDGFL2, SSC5D, RAD50,
COLEC11, MTFR1L, HIKESHI, BAZ1B, FTCD, DZIP3, FASN, C1orf52, UBP1, SH3GLB1, TRIM4, FPGT, SNORA75, SLC10A5, METTL21A, AGK, ZNF575, SMAD9, TYW1B, TBCD, PIANP, AFTPH, PGBD2
